Organism: Homo sapiens
Source: Enrichr library Rummagene transcription factors
Set type: gene sets mined from supplementary tables of open-access papers
Resource: https://rummagene.com/

Genes (59):
- SOX2 (SRY-box transcription factor 2)
- STAT4 (signal transducer and activator of transcription 4)
- STK40 (serine/threonine kinase 40)
- SETD2 (SET domain containing 2, histone lysine methyltransferase)
- SMARCB1 (SWI/SNF related BAF chromatin remodeling complex subunit B1)
- RET (ret proto-oncogene)
- ROS1 (ROS proto-oncogene 1, receptor tyrosine kinase)
- SMAD2 (SMAD family member 2)
- RPS6KA4 (ribosomal protein S6 kinase A4)
- SETBP1 (SET binding protein 1)
- SH2B3 (SH2B adaptor protein 3)
- STAG2 (STAG2 cohesin complex component)
- SMAD3 (SMAD family member 3)
- SMC3 (structural maintenance of chromosomes 3)
- COP1 (COP1 E3 ubiquitin ligase)
- SMC1A (structural maintenance of chromosomes 1A)
- SOCS1 (suppressor of cytokine signaling 1)
- RUNX1 (RUNX family transcription factor 1)
- SOX17 (SRY-box transcription factor 17)
- STAG1 (STAG1 cohesin complex component)
- SDHA (succinate dehydrogenase complex flavoprotein subunit A)
- RPS6KB2 (ribosomal protein S6 kinase B2)
- SMARCA4 (SWI/SNF related BAF chromatin remodeling complex subunit ATPase 4)
- SDHD (succinate dehydrogenase complex subunit D)
- SDHB (succinate dehydrogenase complex iron sulfur subunit B)
- SUZ12 (SUZ12 polycomb repressive complex 2 subunit)
- RNF43 (ring finger protein 43)
- RYBP (RING1 and YY1 binding protein)
- SLIT2 (slit guidance ligand 2)
- STAT5A (signal transducer and activator of transcription 5A)
- SMARCD1 (SWI/SNF related BAF chromatin remodeling complex subunit D1)
- SH2D1A (SH2 domain containing 1A)
- SPTA1 (spectrin alpha, erythrocytic 1)
- SOX9 (SRY-box transcription factor 9)
- SDHAF2 (succinate dehydrogenase complex assembly factor 2)
- SLX4 (SLX4 structure-specific endonuclease subunit)
- STAT5B (signal transducer and activator of transcription 5B)
- SNCAIP (synuclein alpha interacting protein)
- RIT1 (Ras like without CAAX 1)
- SMO (smoothened, frizzled class receptor)
- SPOP (speckle type BTB/POZ protein)
- SRSF2 (serine and arginine rich splicing factor 2)
- SMAD4 (SMAD family member 4)
- SF3B1 (splicing factor 3b subunit 1)
- RUNX1T1 (RUNX1 partner transcriptional co-repressor 1)
- SRC (SRC proto-oncogene, non-receptor tyrosine kinase)
- SHQ1 (SHQ1, H/ACA ribonucleoprotein assembly factor)
- RHOA (ras homolog family member A)
- RICTOR (RPTOR independent companion of MTOR complex 2)
- RPS6KB1 (ribosomal protein S6 kinase B1)
- STK11 (serine/threonine kinase 11)
- SPEN (spen family transcriptional repressor)
- SUFU (SUFU negative regulator of hedgehog signaling)
- STAT3 (signal transducer and activator of transcription 3)
- RHEB (Ras homolog, mTORC1 binding)
- RPTOR (regulatory associated protein of MTOR complex 1)
- SDHC (succinate dehydrogenase complex subunit C)
- SYK (spleen associated tyrosine kinase)
- SOX10 (SRY-box transcription factor 10)

Gene list: PMC9336464-Table 4.docx-0-REL REL
Study: PMC9336464
